YWHAH (Homo sapiens): relations recorded in MSigDB transcription factor motif sets

YWHAH has its expression controlled by ESRRA; ETS2; LEF1; SF1.